Organism: Mus musculus
Source: MSigDB 2026.2.Mm, GO biological process

Members (7):
- Aldoa (aldolase A, fructose-bisphosphate)
- Aldob (aldolase B, fructose-bisphosphate)
- Aldoc (aldolase C, fructose-bisphosphate)
- Ifng (interferon gamma)
- Pfkl (phosphofructokinase, liver, B-type)
- Pfkm (phosphofructokinase, muscle)
- Pfkp (phosphofructokinase, platelet)

Set: GOBP_FRUCTOSE_1_6_BISPHOSPHATE_METABOLIC_PROCESS
fructose 1,6-bisphosphate metabolic process
Exact source: GO:0030388
